Organism: Homo sapiens
Source: ChEA3 tissue library, innate immunity
Content: genes co-expressed with the factor in samples of this tissue

Co-expressed genes (300):
ZNF788P, CATSPERG, FAM221A, ZNF442, ZNF426, ZNF440, SLC35E3, ZBTB8A, ZNF765, PLPP2, WDR31, ZNF850, CA5A, ZNF829, RPS6KA5, SPINK9, PDE4C, CRX, HERC4, SPIRE2, SLC25A16, CYP3A5, SMAD2, ZNF486, FBXL18,
PKD1L2, MARVELD2, ZNF431, ZBTB8B, PGM5P2, TAF8, MCF2L2, GTF2IRD2, ZNF383, SAG, TRIM73, TRIM72, GABPB2, HINFP, ADAMTSL3, RP11-111M22.2, ZNF347, ASB3, NPFFR1, AFG2A, SLC35A3, H2BC26, GCNT3, PCDHB1, YAF2,
EFCAB11, MANSC1, RP11-307A17.2, PGBD4, ZNF490, NOS1, SCRG1, ALG14, TMEM192, TCF23, OPRD1, ABHD18, CRPPA, RASEF, ZNF891, CNKSR3, AC073065.3, ZNF665, MGA, STAP2, ZNF527, USP8, ZNF766, NEK5, FAM228B,
MOGAT3, CFAP54, TSPAN10, ZBTB25, TSSC2, NMNAT1, ZNF70, AC008132.13, LIPH, RIMS2, KCNJ6, ZNF835, GPLD1, CHST6, KLRD1, AC073333.1, GSDMB, GEMIN6, CDKL5, METTL21A, AL023875.1, LIN52, GDPGP1, RBM22P2, NANOG,
CYP1A2, CHST12, ZNF26, TBC1D8B, SPP2, PLA2R1, ZNF439, MAB21L3, SULT1B1, ETFBKMT, CTD-2521M24.4, YIPF4, NMD3, ZNF268, RP5-994D16.11, HNRNPA1P54, SLC16A4, ZNF793, KLB, LRRC57, ZNF546, ZNF321P, ZNF556, METTL6, ZNF554,
ERBB3, C2orf81, METTL8, C2CD3, C4orf36, ZNF397, RAD54L2, PCDH11Y, RIC8B, MPLKIP, CMB9-22P13.1, ORC4, GSTO2, SLC13A5, KLK2, ZNF791, PCDH11X, TOGARAM2, TMEM116, DEPDC4, FAM107A, FRK, WDPCP, AC008914.1, ATAD3C,
LRCH3, C6orf132, WFDC1, UBE2Q2P1, RP11-229P13.2, MYO15A, ZNF280B, MIA2, H4C15, RNFT2, RP11-451G4.2, TMTC3, DAND5, SENP5, RP11-583F2.1, TMEM212, AC009060.1, MYLK3, ZNF675, DNAL1, INMT, STXBP3, LCTL, WTIP, TYRO3,
EML6, ZNF843, SCAND2P, CACNA1D, MLANA, REXO1L1P, MARVELD3, BTBD9, SLC26A4, CFAP92, RNF168, RP11-38O23.4, PATJ, CIBAR1P2, SACK1F, DENND2C, TTLL5, C15orf40, RHD, TSLIG3C, DCD, RP11-231P20.2, CNOT7, CPEB1, HLA-V,
CFAP74, ARID5B, MTO1, HSD17B2, SLC30A7, HAUS3, GANC, FSIP2, DNAH2, MS4A2, ZNF320, FBXO48, SPATA17, CCDC122, SCYL3, KPNA5, CCNB3P1, ABRAXAS1, CA5B, AACS, ERCC4, IRAK1BP1, CEP76, CCBE1, RP11-578F21.4,
SLC35G5, GJD2, RUFY2, SLC24A2, RP11-93O17.2, CDH19, EXPH5, CFAP97D1, TMEM45A, SLC25A45, CATSPERD, KIAA0586, AC156455.2, GOLGA6L22, SEC14L6, HEPACAM, ELAPOR1, XPNPEP3, OR9Q1, GPALPP1, THUMPD1, AC006509.7, PRSS27, AARD, CLDN4,
NAALADL2, SIX3, KCNA7, ZNF595, TTLL9, C8orf34, HOXB13, PPARA, RP11-44D5.1, GCM1, CYP4F8, TTPAL, KIF6, GRAMD4P3, INPP5F, MIPOL1, ZNF674, ZNF396, FGF13, WDR93, GUSBP3, ZC3H8, ADAM32, FANCD2, PPIAL4G,
NOPCHAP1, RPAP2, SRGAP1, BPHL, TLCD2, ZIK1P1, TVP23C, SLFN12L, SEPTIN7P2, TRMT9B, MGAT4C, ONECUT3, PPM1K, SLC3A1, ZNF99, TMPRSS4, PLAG1, USHBP1, GNAI3, PDE10A, SHOX, MIER1, KCNG4, NEUROD1, ANKS4B

Transcription factor: ZNF844 (zinc finger protein 844)
